positive regulation of membrane tubulation
Bos taurus, Gene Ontology annotations

Any process that activates or increases the frequency, rate or extent of membrane tubulation.

Identifier: GO:1903527
Synonyms: positive regulation of plasma membrane tubulation; up regulation of membrane tubulation; up regulation of plasma membrane tubulation; up-regulation of membrane tubulation; up-regulation of plasma membrane tubulation; upregulation of membrane tubulation
Parent terms: is a positive regulation of cellular component organization; is a regulation of membrane tubulation
Regulates: positively regulates plasma membrane tubulation
Aspect: biological process
Evidence codes: IBA biological aspect of ancestor; IEA electronic annotation

Genes annotated directly (2):
- ATP10A (ATPase phospholipid transporting 10A (putative)): involved in, IEA
- ASAP1 (ArfGAP with SH3 domain, ankyrin repeat and PH domain 1): involved in, IBA
